Set: Semantic dementia
Species: Homo sapiens
Database: Enrichr library Rare Diseases AutoRIF ARCHS4 Predictions
Set type: genes associated with a disease
Resource: https://amp.pharm.mssm.edu/geneshot/

Genes (200):
ABHD12, ABR, ACAP3, ACP2, ADGRB2, AGAP3, AGPAT3, AKT1, AKT1S1, ALDH4A1, ANAPC2, ANKRD52, AP1B1, AP2B1, AP2M1, AP3D1, APH1A, ARF3, ARHGAP35, ARHGEF11, ARHGEF2, ARL8A, ASPNAT, ATN1, ATP6V0C,
ATRN, ATXN2L, ATXN7L3, BAG6, BLTP2, BSG, CALM3, CAMTA2, CAPNS1, CARM1, CCAR2, CD81, CDC37, CDC42BPB, CDK16, CENPB, CHERP, CHMP4B, CLCN7, CLIP2, CLPTM1, CLUH, CMTR1, CNOT3, CTSD,
CTSZ, DAGLA, DCTN1, DHX38, DLG4, DNAJB2, DNAJC5, DNM2, DVL1, DYNLL2, EIF3B, EIF4G1, EIF4H, ELK1, ERF, FAM168A, FAM168B, FBXL19, FLII, GAA, GAK, GANAB, GAS7, GDI1, GIT1,
GLYR1, GNB1, GNB2, GNL1, GRINA, GSK3A, GTF3C1, HCN2, HIRA, HNRNPL, HNRNPUL1, HNRNPUL2, IGSF8, ILRUN, INF2, INTS1, ITPK1, KDM5C, KHSRP, KLC2, KLF16, LAMP1, LMNB2, LONP1, LRRC59,
MAFG, MAP4, MFN2, MGAT1, MGAT4B, MINK1, MPRIP, MTSS2, MYO9B, NACC1, NACC2, NCDN, NCOR2, NCS1, NELFB, NEURL4, NFE2L1, NOP9, NUCB1, OGFR, PC, PDXK, PES1, PHRF1, PI4KA,
PIP5K1C, PKM, PLD3, PLEKHM2, PNPLA6, POLR2A, PPIF, PPP1R12C, PPP1R9B, PPP3R1, PPP5C, PRKACA, PRKCSH, PRPF19, PRPF8, PRRC2A, PSAP, PSMD3, PTBP1, PTMS, PTPA, PTPN23, RAB35, RAB5C, RANGAP1,
REXO1, RNF40, RPTOR, RUSF1, SAFB, SART1, SBF1, SCAF1, SCYL1, SDF4, SEC61A1, SENP3, SGTA, SIRPA, SLC25A23, SLC27A4, SLC39A7, SLC4A2, SMG5, SPTAN1, SREBF2, STRN4, SUPT5H, SUPT6H, SZRD1,
TAOK2, TBC1D9B, TEF, TMEM63B, TNPO2, TOLLIP, TOM1, TPCN1, TPD52L2, TRIM28, TTYH3, U2AF2, UBA1, UBTF, UPF1, USF2, USP19, USP5, VAC14, WBP2, XAB2, YKT6, YWHAG, ZC3H7B, ZDHHC5
